# positive regulation of membrane tubulation

Organism: Rattus norvegicus
Source: Gene Ontology annotations
Aspect: biological process
Evidence codes: IBA biological aspect of ancestor; IEA electronic annotation; IMP mutant phenotype; ISO sequence orthology

Any process that activates or increases the frequency, rate or extent of membrane tubulation.

Genes annotated directly (4):
- Asap1 (ArfGAP with SH3 domain, ankyrin repeat and PH domain 1): acts upstream of or within, ISO | involved in, IBA
- Atp10a (ATPase phospholipid transporting 10A (putative)): involved in, IEA; ISO
- Sh3gl2 (SH3 domain containing GRB2 like 2, endophilin A1): involved in, IMP PMID:24778241
- Sh3glb1 (SH3 domain -containing GRB2-like endophilin B1): involved in, ISO

Identifier: GO:1903527
Synonyms: positive regulation of plasma membrane tubulation; up regulation of membrane tubulation; up regulation of plasma membrane tubulation; up-regulation of membrane tubulation; up-regulation of plasma membrane tubulation; upregulation of membrane tubulation
Parent terms: is a positive regulation of cellular component organization; is a regulation of membrane tubulation
Regulates: positively regulates plasma membrane tubulation
